distal myopathy 4
Rattus norvegicus, Alliance of Genome Resources disease annotations

A distal myopathy that has material basis in heterozygous mutation in FLNC on 7q32.

Identifier: DOID:0111190
Synonyms: distal ABD-filaminopathy; distal muscular dystrophy 4; distal myopathy with posterior leg and anterior hand involvement; MPD4; WILLIAMS DISTAL MYOPATHY
Parent terms: is a distal myopathy
Evidence codes: IEA electronic annotation

Associated genes (3):
- Flna (filamin A): implicated via orthology, IEA based on cher (Dme)
- Flnc (filamin C): implicated via orthology, IEA based on FLNC (Hsa), cher (Dme)
- Flnb (filamin B): implicated via orthology, IEA based on cher (Dme)
